Gene set: atherosclerosis
Species: Homo sapiens
Database: Harmonizome dataset DISEASES Curated Gene-Disease Association Evidence Scores
Set type: disease
Association: gene-disease associations by integrating evidence from manual literature curation
Measurement: association by literature curation

Genes (8):
- ABCA1 (ATP binding cassette subfamily A member 1)
- APOA1 (apolipoprotein A1)
- APOB (apolipoprotein B)
- APOBR (apolipoprotein B receptor)
- CETP (cholesteryl ester transfer protein)
- LDLRAP1 (low density lipoprotein receptor adaptor protein 1)
- LPA (lipoprotein(a))
- RSAD2 (radical S-adenosyl methionine domain containing 2)
